Disease: Familial hypodysfibrinogenemia
Species: Homo sapiens
Database: Orphanet rare diseases and associated genes
Identifier: ORPHA:248408
Parent terms: is a Congenital fibrinogen deficiency

Associated genes (3):
- FGA (fibrinogen alpha chain): disease-causing germline mutation(s), PMID:14615374
- FGB (fibrinogen beta chain): disease-causing germline mutation(s), PMID:22955321
- FGG (fibrinogen gamma chain): disease-causing germline mutation(s), PMID:15632207
